Gene list: Ganglioside GT1c (d18:0/25:0)
Species: Homo sapiens
Database: Harmonizome dataset HMDB Metabolites of Enzymes
Link: http://www.hmdb.ca/metabolites/HMDB12004
Set type: metabolite
Association: protein-metabolite associations by manual literature curation
Measurement: association by literature curation

Genes (39):
GLTPD2, GPAA1, PIGW, CPTP, CD1C, PIGA, PIGZ, NPC2, PIGY, PIGO, GM2A, PIGT, LBP, PIGU, GLTP, PIGV, GBA2, PIGL, GBGT1, PIGS, PIGB, PIGK, PLEKHA8P1, B3GNT5, CD1E,
B3GALT5, PIGH, PIGM, CD1A, PIGC, PLEKHA8, PIGG, CD1D, PIGN, CD1B, PIGQ, PIGP, PIGX, PIGF
